Transcription factor: TFDP3 (transcription factor Dp family member 3)
Species: Homo sapiens
Database: ChEA3 tissue library, circulatory
Content: genes co-expressed with the factor in samples of this tissue

Co-expressed genes (300):
TGIF2LX, DMRT3, KRT85, OR5D18, HMGN2P22, OR4B1, KRTAP4-11, CRYGB, GJB1, PAX7, LCN9, OR2T3, XAGE1A, GKN3P, KRTAP19-3, OR2T5, OR2T29, KRTAP20-4, OR2T34, TPRX1P1, OR51G1, KRTAP6-3, TRAV25, TAAR5, OR10H5,
TRBV25OR9-2, IFNA14, RP11-1H8.6, AC011513.3, CYCTP, DNM1P49, HMHB1, IFNA10, KRTAP9-8, OR7D4, REG3G, RP1-281E18.1, RP11-168J5.2, RP11-408E5.4, RP11-51L5.7, RP11-805L22.1, SOCS2P1, TRIM77BP, ZCCHC13, TRIM42, OR10G1P, KRTAP4-4, OR4A11P, OR8B8, RP11-513D4.3,
AC007908.1, IQCF5, GLYCAM1, OR5BS1, RP11-1166P10.8, SNX3P1Y, OR5A1, SPPL2C, OR51A7, OR52E2, RP11-88L20.1, TRAV7, OR7G3, RP11-3M1.3, SETD6P1, OR3A5P, OR51S1, OR56A1, HNRNPMP2, OR13H1, OR1M1, OR4K14, RP1-81D8.5, DEFB118, KIF2B,
OR5P3, ZNRF4, MSGN1, PADI6, OR4X1, VN1R40P, OR51A4, TEKTL1, OR3A1, SLC6A18, MRM3P1, OR4S2, OR2Y1, CXorf66, KCNK16, OR6B2, OR8K5, FAM181A, CATSPER4, FEZF1, KLK12, TM4SF5, HTR1A, KRTAP10-2, KRTAP10-8,
RP1-200G19.1, MRGPRG, RBMY1J, BPIFB2, CST9, KRT76, OR4D6, PRM2, ACTRT2, RP11-340M11.1, ISX, RP11-293B20.2, TCP11X1, KIR2DL1, NR0B2, OFD1P15Y, OR4S1, KRTAP10-4, IGHV3OR16-15, PLSCR5, ATOH1, OR51D1, ANHX, NEUROG3, TMEM247,
MAGEA11, OR13A1, AC104451.2, CLDN25, RBMY1D, OR5V1, IGHV1OR21-1, KRT33A, SRD5A1P1, RP11-216M21.9, KRT71, CDX4, OR8G1, NXF2, FRG2EP, IGHVII-44-2, RP11-1112G13.3, CCT8L2, RP1-20N18.4, VCY, VCY1B, KRTAP16-1, FAM236A, LMX1A, OR52A1,
KIR2DL3, OR10G8, MRGPRX1, NKX1-1, OR7E129P, SPATA31A1, OR14A2, OR7E4P, SMR3B, OR2G3, TFAMP2, OLFM3, INS, NEU2, CRYGC, S100A7P3, OLIG3, ELOCP30, OR4K17, OR10D3, LRFN2, DEFB126, OR5J2, RP11-10F11.2, GPR31,
RETNLB, RNF17, VN1R4, CBY2, LGALS16, CYP2A7P1, HOXD12, OR8B4, RP11-583F24.4, CYCSP33, CTD-2651C21.3, GLYATL3, OR5AU1, RP11-529P9.1, AP000350.7, SLC6A19, CPXCR1, ADRA1B, AC004899.3, MAGEC2, OR4D10, OR1G1, OR52E4, RBMY2QP, KIR3DL3,
TRAV1-1, FAM90A27P, POM121L2, RP11-102D18.1, OR4L1, OR6V1, ZNF648, LRRC52, EIF4E1B, COL6A5, CYP24A1, RP11-326C3.16, RPL7L1P11, MAGEA3, FCN2, FAM47A, DEFB119, RP5-859I17.3, PGLYRP3, SLC9A3P2, CST4, OR10P1, AC254560.1, OR13C2, LINC02572,
NDUFA5P12, TLR12P, OR4D9, IGHV3-38, ALOX15P2, RP11-12D5.2, LACRT, FGFR3P1, RP11-345I18.6, GRXCR1, SNRPGP19, WFDC10A, FGF4, AC073310.4, MS4A18, OR56A3, RP13-146A14.1, LL0XNC01-37G1.2, SLC22A12, RFX6, OR4M1, RP11-345J4.1, CRHR1, NEUROG1, AC004006.2,
RP11-707E21.1, TSPY8, MORC1, RP11-257I8.1, XXBAC-B33L19.10, OR2AJ1, MAGEC1, TGM6, OR11G2, CATSPER1, CFC1, SPINK2, DHFR, AKR1B1P6, RP11-1137G4.4, IGKV3OR2-268, TUBA3GP, RBMY2EP, RP11-815I9.5, RP1-223D17.1, NLRP4, MAS1L, DAZ1, MAGEA1, RP11-84O12.3,
ALPI, OR1R1, AC008746.9, UMOD, NKX6-3, LCE1E, PRR11, LRIT1, RP11-640B6.1, RP11-368M16.10, CSNK1A1P3, EDN3, RP11-81M19.1, RP11-846F4.14, SPMIP7, SAPCD2P1, ZNF971P, CTC-352P4.1, FMR1NB, WI2-2118C23.2, NUP210P1, RP11-434D2.11, GPR25, PRSS33, RPS10P18
